Relations of Homo sapiens FHOD3 in curated interaction databases, through Pathway Commons

FHOD3 interacts with ANAPC4 (BioGRID) [PMID 35271311]; CDC16 (BioGRID) [PMID 35271311]; CDC23 (BioGRID) [PMID 35271311]; CSNK2A1 (IntAct) [PMID 21149568]; CTBP1 (IntAct) [PMID 31041561]; FBXW8 (BioGRID) [PMID 31343991]; HERC2 (BioGRID) [PMID 25476789]; IKBIP (IntAct/BioGRID) [PMID 30021884]; PIAS1 (BioGRID) [PMID 34537242]; SQSTM1 (IntAct/BioGRID) [PMID 21149568].